Organism: Homo sapiens
Source: CellMarker 2.0
Tissue: Bone marrow
Condition: normal

Marker genes (2):
- APOC1 (apolipoprotein C1): experiment (PMID 35260165)
- TMEM14C (transmembrane protein 14C): experiment (PMID 35260165)

Cell type: CD34+ erythroid progenitor cell, Bone marrow
Papers: Hematopoietic differentiation is characterized by a transient peak of entropy at a single-cell level. BMC biology 2022 (PMID 35260165)
